Disease: muscular dystrophy-dystroglycanopathy type B2
Species: Saccharomyces cerevisiae S288C
Database: Alliance of Genome Resources disease annotations
Description: A muscular dystrophy-dystroglycanopathy type B that has material basis in homozygous or compound heterozygous mutation in the POMT2 gene on chromosome 14q24.3.
Identifier: DOID:0112380
Synonyms: congenital muscular dystrophy-dystroglycanopathy with impaired intellectual development, type B2; congenital muscular dystrophy-dystroglycanopathy with mental retardation, type B2; congenital muscular dystrophy, POMT2-related; MDDGB2; MUSCULAR DYSTROPHY-DYSTROGLYCANOPATHY (CONGENITAL WITH IMPAIRED INTELLECTUAL DEVELOPMENT), TYPE B, 2; MUSCULAR DYSTROPHY-DYSTROGLYCANOPATHY (CONGENITAL WITH INTELLECTUAL DISABILITY), TYPE B2
Parent terms: is a autosomal recessive disease; is a muscular dystrophy-dystroglycanopathy type B; is a intellectual disability
Evidence codes: IEA electronic annotation

Associated genes (3):
- PMT2 (dolichyl-phosphate-mannose-protein mannosyltransferase PMT2): implicated via orthology, IEA based on POMT2 (Hsa)
- PMT3 (dolichyl-phosphate-mannose-protein mannosyltransferase PMT3): implicated via orthology, IEA based on POMT2 (Hsa)
- PMT6 (dolichyl-phosphate-mannose-protein mannosyltransferase PMT6): implicated via orthology, IEA based on POMT2 (Hsa)
